microRNA set: negative regulation of cholangiocyte apoptotic process (GO:1904193)
Species: Mus musculus
Database: miEAA, GO Annotations indirect mature

microRNAs (30):
- mmu-let-7b-5p
- mmu-miR-133a-3p
- mmu-miR-15a-5p
- mmu-miR-188-5p
- mmu-miR-18a-5p
- mmu-miR-1a-3p
- mmu-miR-223-3p
- mmu-miR-296-3p
- mmu-miR-298-5p
- mmu-miR-29a-3p
- mmu-miR-29b-3p
- mmu-miR-3065-5p
- mmu-miR-3090-5p
- mmu-miR-30e-5p
- mmu-miR-324-3p
- mmu-miR-329-3p
- mmu-miR-346-3p
- mmu-miR-362-3p
- mmu-miR-362-5p
- mmu-miR-370-3p
- mmu-miR-466d-5p
- mmu-miR-466i-3p
- mmu-miR-466i-5p
- mmu-miR-466k
- mmu-miR-466l-5p
- mmu-miR-494-3p
- mmu-miR-666-3p
- mmu-miR-758-3p
- mmu-miR-7b-5p
- mmu-miR-99b-5p
